Gene list: PMC5292663-FEB4-7-187-s003.xls-HC1 HC2 Cds Exp Down-Gene
Species: Homo sapiens
Database: Enrichr library Rummagene signatures
Study: PMC5292663
Set type: gene sets mined from supplementary tables of open-access papers
Resource: https://rummagene.com/

Labelled down (856):
A2M, AARSD1, ABAT, ABCC3, ABTB3, ACOX2, ACTB, ACTG1, ADAMTS1, ADAMTS14, ADAMTS17, ADAMTS2, ADAMTS3, ADAMTS7, ADCY6, AEBP1, AK4, AK4P3, AKAP12, AKR1C1, AKR1C2, AKR1C3, AKR1C4, ALAD, ALDH1B1,
ALDH3A1, ALDH6A1, ALDH7A1, ALDOC, ANGPTL2, ANGPTL4, ANLN, ANXA6, APCDD1, APLN, APLP2, APOD, ARF4, ARHGAP11A, ARHGAP28, ARHGEF19, ARID4A, ARL2BP, ARL6IP5, ARMH4, ARRDC3, ARSA, ARSI, ASF1B, ASIC1,
ASPN, ASS1, ATP2A2, ATRAID, ATRN, AURKA, B3GALT4, B3GNT8, B3GNT9, B4GALNT4, B4GALT1, BET1L, BGN, BHLHE41, BICC1, BLMH, BMP4, BMPER, BRINP1, BST1, BTD, BZW1, C1GALT1, C1GALT1C1, C1QTNF1,
C1R, C1RL, C1S, C3, CA9, CALM3, CALR, CALU, CAPZB, CARHSP1, CARNS1, CASTOR2, CASTOR3P, CAT, CAVIN1, CBR3, CCDC102A, CCDC8, CCDC80, CCL2, CCL5, CCL7, CCL8, CCN2, CCN6,
CCNB1, CCNB2, CCND3, CD109, CD248, CD4, CD44, CD63, CD81, CD82, CDA, CDC20, CDC50B, CDC6, CDCA5, CDCA8, CDH11, CDKN2C, CDO1, CDON, CEMIP, CENPF, CEP55, CERCAM, CFB,
CFH, CHAF1B, CHI3L1, CHPF2, CHRDL2, CHST1, CHST12, CHST14, CHSY3, CHTF18, CILP, CILP2, CKAP4, CKB, CLEC11A, CLEC3B, CLIC3, CLU, CMIP, CMKLR1, CNN1, CNN2, CNTNAP1, COL11A1, COL12A1,
COL14A1, COL1A1, COL1A2, COL2A1, COL3A1, COL4A1, COL4A2, COL5A1, COL5A2, COL5A3, COL6A1, COL6A2, COL6A3, COL7A1, COL8A1, COL9A3, COLEC12, COMP, COPG1, COPZ2, COX7A1, CP, CPE, CPQ, CPXM2,
CPZ, CRABP2, CRELD2, CRISPLD2, CRLF1, CSDC2, CSPG4, CSRP1, CST3, CST6, CTNNB1, CTNNBIP1, CTSF, CTSO, CTSZ, CX3CL1, CXCL12, CXCL5, CXCL6, CYBA, CYBRD1, CYP1B1, CYTL1, DBI, DCHS1,
DCN, DCTN3, DCUN1D4, DDOST, DEGS1, DEPP1, DIXDC1, DKK3, DLGAP5, DLK1, DLX3, DNAJB5, DPT, DPYD, DZIP3, E2F1, ECM1, ECM2, ECRG4, EDIL3, EFEMP1, EFEMP2, EFNA3, EFNA5, EFNB2,
EFS, EGFLAM, EHBP1, ELAPOR2, ELN, EMILIN1, EMP1, EMP2, ENPP1, ENPP2, EPHB3, EPHX1, ERGIC3, ERLEC1, ERP44, ERRFI1, EVL, EXT2, F3, FAM117A, FAM171A2, FAM20C, FANK1, FBLN1, FBLN2,
FBLN7, FBN2, FCGRT, FGF1, FGF11, FGF7, FGFRL1, FGL2, FKBP10, FKBP11, FKBP14, FKBP2, FKBP9, FMOD, FN1, FOS, FRZB, FSCN1, FSTL1, FUCA1, FURIN, FXYD1, FZD1, FZD2, FZD7,
GABRE, GADD45B, GALNT1, GALNT15, GALNT18, GALNT2, GALNT5, GAS1, GASK1B, GDF10, GFPT2, GFRA1, GGH, GGT5, GGT7, GHR, GINM1, GJD3, GLCCI1, GLDN, GLG1, GLT8D2, GNAI2, GNE, GNG11,
GNG7, GOLM1, GPAA1, GPC4, GPC6, GPM6B, GPR153, GPRC5C, GPX7, GREM1, GREM2, GSN, GSTM1, GSTM3, GSTM5, GTSE1, H1-2, H2BC13, HACD4, HAND2, HAPLN1, HAPLN3, HAS2, HES1, HHIPL2,
HILPDA, HLA-DMA, HMCN1, HPD, HRCT1, HS6ST1, HSD11B1, HSD17B11, HSP90B1, HSP90B2P, HSPA2, HSPB6, HSPB7, HSPG2, HTR2A, HTRA1, HTRA3, ID2, IDH2, IFI27, IFI27L1, IFI27L2, IFITM1, IFITM10, IFITM2,
IFITM3, IGFBP2, IGFBP3, IGFBP4, IGFBP5, IGFBP6, IGFBP7, IL10RB, IL11RA, IL1RAP, IL27RA, IL6, INAFM2, INHBA, INHBB, IQGAP3, ISG20, ISLR, ISM1, ISOC1, ITGA1, ITGA11, ITGA4, ITGB2, ITGB5,
ITGB8, ITGBL1, ITM2B, ITM2C, ITPRIPL1, JAG1, JAK3, JAM2, JAM3, JPT1, JUP, KAZN, KCNE4, KCNK1, KCNK2, KCTD10, KCTD11, KCTD12, KDELR2, KIF11, KIF20A, KIF3C, KIFC1, KLF6, KLF9,
KREMEN1, LAMA5, LAMB2, LASP1, LAYN, LBP, LDHA, LGALS1, LGMN, LGR5, LHFPL6, LIMCH1, LMAN1, LMAN2, LMCD1, LMNA, LMO4, LMOD1, LNX1, LOX, LOXL1, LOXL2, LOXL3, LOXL4, LPAR2,
LRIG1, LRP1, LRP5, LRP6, LRPAP1, LRRC15, LRRN2, LSP1, LTBP2, LTBP3, LUM, LY6E, LY6K, LYNX1, LYNX1-SLURP2, LYVE1, LZTS1, MAB21L2, MAGED1, MAGED2, MAGEH1, MAGT1, MALL, MAMDC2, MAN2B1,
MANF, MAOB, MAP3K14, MASP1, MCHR1, MDFI, MDFIC, MDGA1, MEGF10, MEGF9, MELTF, MEOX2, MEST, MFAP2, MFAP4, MFGE8, MGAT1, MGAT5, MGP, MICALL2, MKI67, MLLT11, MMP1, MMP13, MMP3,
MN1, MOXD1, MPI, MPZL1, MRAP2, MRC2, MRGPRF, MSI2, MSN, MSRB1, MSX1, MSX2, MUC1, MXD4, MYADM, MYDGF, MYH10, MYL6, MYOC, MYORG, NAGA, NASP, NAT14, NATD1, NCAPG2,
NDC80, NDRG1, NEDD9, NET1, NID1, NID2, NLGN2, NME4, NNT, NOTCH3, NPTXR, NR4A1, NREP, NRN1, NTN1, NTRK2, NUCB1, NUCB2, NUCKS1, NXPH3, NYNRIN, OAF, OAT, OAZ2, OBSL1,
OGN, OLFM2, OLFML2B, OLFML3, OMD, OST4, OSTC, P2RY6, P3H1, P3H2, P3H3, P4HA1, P4HB, PAM, PBXIP1, PC, PCDHB5, PCOLCE, PCOLCE2, PCSK1N, PCYOX1, PDE1A, PDE4B, PDE7B, PDGFRL,
PDIA3, PDIA4, PDIA5, PDIA6, PDK3, PDK4, PDLIM3, PENK, PFKFB3, PFKFB4, PGK1, PGRMC2, PHETA2, PHF8, PHTF2, PIGS, PIK3IP1, PKDCC, PLA2G2A, PLAC9, PLAU, PLBD2, PLD3, PLEKHG2, PLEKHG5,
PLIN3, PLK1, PLOD1, PLP2, PLPP1, PLPP3, PLXNA4, PNMA2, PNMA8B, PODNL1, POFUT2, POGLUT3, PPIB, PPIC, PRADC1, PRCP, PRDX4, PRELP, PRKCH, PROCR, PROS1, PRPH2, PRRG1, PRRT3, PRRX2,
PRSS23, PTGDS, PTGER4, PTGES, PTGES3L-AARSD1, PTGFR, PTGFRN, PTGIR, PTGIS, PTH1R, PTMS, PTN, PTPRF, PTTG1IP, PXMP2, PXYLP1, PYCR1, PYCR3, PYROXD2, QPCTL, RAB13, RAB30, RAB40A, RAB40AL, RAB40B,
RABAC1, RADIL, RAMP1, RASA4, RASA4B, RASD1, RASL11A, RBM3, RBP4, RCAN2, RECK, RERG, RGMA, RGN, RGS16, RGS3, RGS4, RHOB, RNASE4, RNASEL, RNF112, RNF122, RNF152, RPN1, RPN2,
RPP14, RRAS, RRM2, RSPO2, RTL5, RTN2, RTN4RL1, S100A10, S100A4, S100B, S1PR1, S1PR3, SAA1, SAA2, SACK1D, SAT1, SCARA3, SCG2, SCN2B, SCPEP1, SCRG1, SCUBE1, SCUBE3, SDC2, SDC4,
SDF4, SEC13, SEC23A, SECTM1, SELENBP1, SELENOP, SELENOW, SEMA3A, SEMA3B, SEMA3C, SERF2, SERPINA1, SERPINA3, SERPINA5, SERPINB9, SERPINF1, SERPING1, SERPINH1, SERPINI1, SETBP1, SFRP1, SGCB, SH3BGRL, SHC1, SHCBP1,
SHROOM2, SIAE, SIL1, SIX1, SIX2, SIX4, SKP2, SLC16A3, SLC1A1, SLC27A3, SLC2A1, SLC2A10, SLC2A5, SLC38A4, SLC39A7, SLC40A1, SLC44A1, SLC44A2, SLC9A9, SLFN11, SLFN13, SLIT3, SLPI, SMNDC1, SMOC1,
SMPD1, SMTN, SNAI1, SNAI2, SNCG, SNED1, SOD3, SORCS2, SOX9, SPAG5, SPARC, SPINT2, SPOCK1, SPON2, SPTLC3, SRGN, SRPX, SRPX2, SRSF3, SSR4, ST3GAL2, ST3GAL5, ST6GAL1, STAC2, STC1,
STEAP4, STK17B, STK32B, STK38L, STMN1, STMP1, SUFU, SULF2, SULT1A1, SULT1A2, SULT1A3, SULT1A4, SUOX, SUSD2, SUSD5, SVEP1, SYT12, SYTL2, TACC3, TAGLN, TASP1, TBC1D10A, TBC1D8B, TBX6, TBXA2R,
TCF19, TCTA, TCTN1, TCTN3, TENT5A, TGFB1, TGFB3, TGFBI, TGFBR2, TGM2, THBS1, THBS2, THBS3, THY1, TIMP1, TK1, TLCD2, TLR2, TM4SF1, TMED10, TMED3, TMED9, TMEM119, TMEM167A, TMEM200A,
TMEM214, TMEM258, TMEM45A, TMEM59, TMEM59L, TMEM98, TMOD2, TNC, TNFRSF11B, TNFRSF19, TNFRSF1A, TNFSF10, TNS2, TOP2A, TOX, TP53I11, TPI1, TPM2, TPST1, TPX2, TRAFD1, TRAM1L1, TRIB2, TRIP13, TROAP,
TSPAN15, TSPAN4, TSPAN9, TUBA1A, TUBA1B, TUBB2A, TUBB2B, TWIST1, TWSG1, TXNDC15, TXNDC5, UCP2, UHRF1, USP18, USP41P, UTRN, VCAN, VCL, VKORC1, VSTM4, WWP2, WWTR1, ZBTB7C, ZBTB8A, ZC3H12A,
ZCCHC24, ZDHHC14, ZFP36, ZFP36L1, ZFP36L2, ZNF503
